Organism: Homo sapiens
Source: Harmonizome dataset HMDB Metabolites of Enzymes
Set type: metabolite
Association: protein-metabolite associations by manual literature curation
Measurement: association by literature curation

Genes (34):
- APOA1 (apolipoprotein A1)
- APOA4 (apolipoprotein A4)
- APOA5 (apolipoprotein A5)
- APOB (apolipoprotein B)
- APOC3 (apolipoprotein C3)
- APOE (apolipoprotein E)
- CD36 (CD36 molecule (CD36 blood group))
- CEL (carboxyl ester lipase)
- CES1 (carboxylesterase 1)
- CETP (cholesteryl ester transfer protein)
- CPT1A (carnitine palmitoyltransferase 1A)
- CPT1B (carnitine palmitoyltransferase 1B)
- CPT2 (carnitine palmitoyltransferase 2)
- DGAT1 (diacylglycerol O-acyltransferase 1)
- DGAT2 (diacylglycerol O-acyltransferase 2)
- LIPA (lipase A, lysosomal acid type)
- LIPC (lipase C, hepatic type)
- LIPE (lipase E, hormone sensitive type)
- LIPF (lipase F, gastric type)
- LIPG (lipase G, endothelial type)
- LPL (lipoprotein lipase)
- MGLL (monoglyceride lipase)
- MOGAT1 (monoacylglycerol O-acyltransferase 1)
- MOGAT2 (monoacylglycerol O-acyltransferase 2)
- MOGAT3 (monoacylglycerol O-acyltransferase 3)
- MTTP (microsomal triglyceride transfer protein)
- P4HB (prolyl 4-hydroxylase subunit beta)
- PLB1 (phospholipase B1)
- PNLIP (pancreatic lipase)
- PNLIPRP1 (pancreatic lipase related protein 1)
- PNLIPRP2 (pancreatic lipase related protein 2 (gene/pseudogene))
- PNPLA3 (patatin like domain 3, 1-acylglycerol-3-phosphate O-acyltransferase)
- PNPLA4 (patatin like domain 4, phospholipase and triacylglycerol lipase)
- SLC27A1 (solute carrier family 27 member 1)

Gene set: TG(22:0/22:2(13Z,16Z)/20:3n6)
Link: http://www.hmdb.ca/metabolites/HMDB46769
